maintenance of blood vessel diameter homeostasis by renin-angiotensin (GO:0002034)
Homo sapiens, miEAA, GO Annotations indirect mature

microRNAs (18):
- hsa-miR-410-3p
- hsa-miR-4685-3p
- hsa-miR-211-5p
- hsa-miR-4687-5p
- hsa-miR-3191-5p
- hsa-miR-4768-5p
- hsa-miR-4287
- hsa-miR-224-5p
- hsa-miR-6887-3p
- hsa-miR-124-3p
- hsa-miR-6892-3p
- hsa-miR-6809-3p
- hsa-miR-155-5p
- hsa-miR-204-5p
- hsa-miR-26b-5p
- hsa-miR-6833-3p
- hsa-miR-34a-5p
- hsa-miR-6832-3p
